# YME1L1

Organism: Homo sapiens
Source: miEAA, NPInter mature

microRNAs (10):
- hsa-miR-2277-3p
- hsa-miR-302d-3p
- hsa-miR-331-3p
- hsa-miR-1287-5p
- hsa-miR-374a-3p
- hsa-miR-197-3p
- hsa-miR-372-3p
- hsa-miR-373-3p
- hsa-miR-3176
- hsa-miR-139-3p
